neurodegeneration with brain iron accumulation 4
Xenopus tropicalis, Alliance of Genome Resources disease annotations

A neurodegeneration with brain iron accumulation that has material basis in autosomal recessive inheritance of mutation in the C19orf12 gene on chromosome 19q12.

Identifier: DOID:0110738
Synonyms: MITOCHONDRIAL PROTEIN-ASSOCIATED NEURODEGENERATION; MPAN; NBIA4; NBIA due to C19orf12 mutation; neurodegeneration with brain iron accumulation due to C19orf12 mutation; neurodegeneration with brain iron accumulation type 4
Parent terms: is a autosomal recessive disease; is a neurodegeneration with brain iron accumulation
Evidence codes: IEA electronic annotation

Associated genes (1):
- c4h19orf12 (chromosome 4 C19orf12 homolog): implicated via orthology, IEA based on 1600014C10Rik (Mmu), C19orf12 (Hsa), Nazo (Dme)
